Gene set: Fibrodysplasia ossificans progressiva
Species: Homo sapiens
Database: Enrichr library Rare Diseases GeneRIF Gene Lists
Set type: genes associated with a disease
Resource: https://www.ncbi.nlm.nih.gov/gene/about-generif

Genes (24):
TMPRSS6 SDC2 SMAD6 DMP1 SMURF1 CDK4 SMAD7 TGFB1 MAPK14 PRKAA1 MMP10 MDM2 SMAD1 ACVR1 SMAD5 MAPK1 NOG BMP4 HJV MIR148A BMPR1A BMP2 SOST USP6
